Organism: Sus scrofa
Source: Gene Ontology annotations
Aspect: molecular function
Evidence codes: IBA biological aspect of ancestor

Genes annotated directly (2):
- MAPKAPK2 (MAPK activated protein kinase 2): enables, IBA
- MKNK2: enables, IBA

Further genes annotated to more specific terms (4):
- PRKCA (protein kinase C alpha)
- PRKCB (protein kinase C beta)
- PRKCE (protein kinase C epsilon)
- PRKCG (protein kinase C gamma)

GO term: calcium-dependent protein serine/threonine kinase activity
Calcium-dependent catalysis of the reactions: ATP + a protein serine = ADP + protein serine phosphate; and ATP + a protein threonine = ADP + protein threonine phosphate.
Identifier: GO:0009931
Parent terms: is a protein serine/threonine kinase activity
Child terms with annotated genes: calcium,diacylglycerol-dependent serine/threonine kinase activity (4)
